Gene set: GOBP_CYTOKINE_PRODUCTION_INVOLVED_IN_IMMUNE_RESPONSE
Species: Mus musculus
Database: MSigDB 2026.2.Mm, GO biological process
Description: cytokine production involved in immune response
Exact source: GO:0002367

Members (104):
Calhm6 Hmox1 Mif Ifnb1 Prkcz Irak3 Foxp3 Ffar3 Il10 Tnfrsf1b Hfe Apoa2 Inava Clnk Map3k7 Tgfb3 Irf5 Nmu Angpt1 Gimap5 Tlr3 Tnfrsf14 Xcl1 Gata3 Fzd5
Scimp Il1r1 Ccr2 Lacc1 Il6 Cuedc2 Traf6 Slamf1 Il1b Hk1 Cd160 Nmur1 Fcer1g Tgfb1 Sectm1b Smad7 Cd96 Sash3 Cd74 Clec7a Tlr2 Vsir Dhx36 Plcg2 Il4
Tek Tgfb2 Ticam1 Arid5a Wnt5a Gimap3 Cd81 Cd55b Malt1 Sirt1 Laptm5 Tnf Atg5 Trim6 Ifng Sema7a Nr4a3 Traf2 Cd7 Sectm1a Rsad2 Nlrp3 Apoa1 Cd36 Spon2
Sphk2 Il21 Kit Jak3 Mavs Bcl6 Trpm4 Bst2 Ddx1 Il18r1 Ffar2 Tnfsf4 Nod2 Rigi Htr2a Rtn4 Dennd1b Tril Cd55 Cd226 F2rl1 Il18 Arg1 Ddx21 Tlr4
Tbx21 Tlr9 Pkp3 B2m
